NALBUPHINE HYDROCHLORIDE
Homo sapiens, DSigDB

Evidence: approved drug, PubChem bioassay activity

Targets (8):
- ABCB1 (ATP binding cassette subfamily B member 1)
- ABL1 (ABL proto-oncogene 1, non-receptor tyrosine kinase)
- OPRD1 (opioid receptor delta 1)
- OPRK1 (opioid receptor kappa 1)
- OPRM1 (opioid receptor mu 1)
- PRKACB (protein kinase cAMP-activated catalytic subunit beta)
- PRKAR2B (protein kinase cAMP-dependent type II regulatory subunit beta)
- RIN1 (Ras and Rab interactor 1)
